Organism: Homo sapiens
Source: Harmonizome dataset GO Biological Process Annotations
Set type: biological process
Association: gene-biological process associations from curated gene annotations
Measurement: association by literature curation

Genes (14):
ADORA1, ARRB2, ASIC3, CALCA, DRGX, EPHB1, HTR2A, LXN, MMP24, NGFR, NR2F6, NTRK1, TRPM3, TRPM8

Set: detection of temperature stimulus
The series of events in which a temperature stimulus (hot or cold) is received and converted into a molecular signal. (Gene Ontology, GO_0016048)
Link: http://amigo.geneontology.org/amigo/term/GO:0016048
